# Nephron epithelial cell, Kidney

Organism: Homo sapiens
Source: CellMarker 2.0
Tissue: Kidney
Condition: normal

Marker genes (24):
- AQP2 (aquaporin 2): experiment (PMID 30093597)
- ATP6V0D2 (ATPase H+ transporting V0 subunit d2): experiment (PMID 30093597)
- AVPR2 (arginine vasopressin receptor 2): experiment (PMID 30093597)
- CLCNKB (chloride voltage-gated channel Kb): experiment (PMID 30093597)
- CLDN16 (claudin 16): experiment (PMID 30093597)
- CLDN8 (claudin 8): experiment (PMID 30093597)
- KCNJ1 (potassium inwardly rectifying channel subfamily J member 1): experiment (PMID 30093597)
- KRT23 (keratin 23): experiment (PMID 30093597)
- PODXL (podocalyxin like): experiment (PMID 30093597, 32754283)
- PTPRO (protein tyrosine phosphatase receptor type O): experiment (PMID 30093597, 32754283)
- SAA2 (serum amyloid A2): experiment (PMID 30093597)
- SLC12A1 (solute carrier family 12 member 1): experiment (PMID 30093597)
- SLC13A3 (solute carrier family 13 member 3): experiment (PMID 30093597)
- SLC16A9 (solute carrier family 16 member 9): experiment (PMID 30093597)
- SLC17A3 (solute carrier family 17 member 3): experiment (PMID 30093597)
- SLC22A7 (solute carrier family 22 member 7): experiment (PMID 30093597)
- SLC22A8 (solute carrier family 22 member 8): experiment (PMID 30093597)
- SLC26A4 (solute carrier family 26 member 4): experiment (PMID 30093597)
- SLC34A1 (solute carrier family 34 member 1): experiment (PMID 30093597)
- SLC4A1 (solute carrier family 4 member 1 (Diego blood group)): experiment (PMID 30093597)
- SLC7A13 (solute carrier family 7 member 13): experiment (PMID 30093597)
- SLC8A1 (solute carrier family 8 member A1): experiment (PMID 30093597)
- VCAM1 (vascular cell adhesion molecule 1): experiment (PMID 30093597)
- WT1 (WT1 transcription factor): experiment (PMID 30093597)

Cell Ontology: CL:0000066
Papers: Single-cell transcriptomes from human kidneys reveal the cellular identity of renal tumors. Science (New York, N.Y.) 2018 (PMID 30093597) | Single-cell analysis reveals immune landscape in kidneys of patients with chronic transplant rejection. Theranostics 2020 (PMID 32754283)
